GOBP_TRNA_PSEUDOURIDINE_SYNTHESIS
Homo sapiens, MSigDB 2026.2.Hs, GO biological process

tRNA pseudouridine synthesis

Exact source: GO:0031119

Members (10):
PUS1 PUS10 PUS3 PUS7 PUSL1 RPUSD1 RPUSD2 RPUSD4 TRUB1 TRUB2
